# embryonic crystal cell differentiation

Organism: Drosophila melanogaster
Source: Gene Ontology annotations
Aspect: biological process
Evidence codes: IEP expression pattern; IMP mutant phenotype

The process in which an embryonic mesoderm-derived hemocyte precursor cell acquires the specialized features of a crystal cell. Crystal cells are a class of cells that contain crystalline inclusions and are involved in the melanization of pathogenic material in the hemolymph.

Genes annotated directly (3):
- gcm (glial cells missing): involved in, IMP PMID:16176949
- gcm2 (gcm2): involved in, IMP PMID:16176949
- lz (lozenge): involved in, IEP PMID:10753120; IMP PMID:16176949

Identifier: GO:0035165
Parent terms: is a embryonic hemocyte differentiation; is a crystal cell differentiation
